Organism: Homo sapiens
Source: Harmonizome dataset GO Molecular Function Annotations 2015
Set type: molecular function

Genes (110):
ABCB11, AKR1C4, AQP9, CTNS, MPC1, MPC2, OCA2, PDPN, PEX3, SERINC1, SERINC2, SERINC3, SERINC5, SFXN5, SLC10A1, SLC10A2, SLC10A3, SLC10A4, SLC10A5, SLC10A6, SLC13A2, SLC13A3, SLC13A5, SLC15A4, SLC16A1,
SLC16A11, SLC16A12, SLC16A13, SLC16A14, SLC16A2, SLC16A3, SLC16A4, SLC16A5, SLC16A6, SLC16A7, SLC16A8, SLC16A9, SLC17A5, SLC17A6, SLC17A7, SLC17A8, SLC1A1, SLC1A2, SLC1A3, SLC1A4, SLC1A5, SLC1A6, SLC1A7, SLC22A16, SLC22A4,
SLC22A5, SLC23A1, SLC23A2, SLC25A1, SLC25A10, SLC25A11, SLC25A12, SLC25A13, SLC25A15, SLC25A22, SLC26A1, SLC26A6, SLC26A7, SLC26A8, SLC32A1, SLC36A1, SLC36A2, SLC36A3, SLC36A4, SLC38A1, SLC38A10, SLC38A11, SLC38A2, SLC38A3, SLC38A4,
SLC38A5, SLC38A6, SLC38A7, SLC38A8, SLC38A9, SLC3A1, SLC3A2, SLC43A1, SLC43A2, SLC66A1, SLC6A1, SLC6A11, SLC6A12, SLC6A13, SLC6A14, SLC6A15, SLC6A19, SLC6A20, SLC6A5, SLC6A8, SLC6A9, SLC7A1, SLC7A10, SLC7A11, SLC7A13,
SLC7A14, SLC7A2, SLC7A3, SLC7A4, SLC7A5, SLC7A6, SLC7A7, SLC7A8, SLC7A9, SLCO2A1

Gene list: carboxylic acid transmembrane transporter activity
Catalysis of the transfer of carboxylic acids from one side of the membrane to the other. Carboxylic acids are organic acids containing one or more carboxyl (COOH) groups or anions (COO-). (Gene Ontology, GO_0046943)
Link: http://amigo.geneontology.org/amigo/term/GO:0046943
